Organism: Homo sapiens
Source: DSigDB
Evidence: ChEMBL activity

Targets (1):
- ADRB1 (adrenoceptor beta 1)

Compound: celiprolol
